# growth plate cartilage chondrocyte development

Organism: Homo sapiens
Source: Gene Ontology annotations
Aspect: biological process
Evidence codes: ISS sequence or structural similarity

The progression of a growth plate cartilage chondrocyte over time from after its fate commitment to the mature cell.

Genes annotated directly (1):
- TSKU (tsukushi, small leucine rich proteoglycan): involved in, ISS

Further genes annotated to more specific terms (3):
CTDSPL2, RARG, SOX9

Identifier: GO:0003431
Parent terms: is a chondrocyte development involved in endochondral bone morphogenesis; part of growth plate cartilage chondrocyte differentiation
Child terms with annotated genes: growth plate cartilage chondrocyte growth (3)
